dna-dependent
Homo sapiens, Harmonizome dataset Phosphosite Textmining Biological Term Annotations

Set type: biological term
Association: protein-biological term associations by occurrence of biological term in abstracts of publications describing phosphosite on protein
Measurement: association by text-mining

Genes (54):
BARD1, NFKBIA, NCOA3, NKX3-1, CHEK1, ZIC2, EGFR, AKT1, RPS6KB1, NFKB1, RAG2, H3C1, H2AX, TP53BP1, VCP, LIG4, DCLRE1C, IGFBP3, PDX1, IRF3, WRN, XRCC5, GSK3B, ATM, FOXA2,
MORC2, AIRE, MED1, CHEK2, BID, FOXO4, ESR1, RELA, CLSPN, PNKP, TP53, FUS, STK11, POLR2A, ATR, PRKDC, TDP1, PNPT1, FOXO3, BRCA1, BLM, TOPBP1, NHEJ1, AR, SMC1A,
NBN, XRCC6, RPA2, XRCC4
